GO term: L-amino-acid oxidase activity
Species: Sus scrofa
Database: Gene Ontology annotations
Description: Catalysis of the reaction: an L-alpha-amino acid + H2O + O2 = a 2-oxocarboxylate + H2O2 + NH4+.
Identifier: GO:0001716
Parent terms: is a primary methylamine oxidase activity
Child terms with annotated genes: L-phenylalaine oxidase activity (1)
Aspect: molecular function
Evidence codes: IBA biological aspect of ancestor; IEA electronic annotation

Genes annotated directly (2):
- IL4I1 (interleukin 4 induced 1): enables, IEA
- LOC100525099 (L-amino-acid oxidase): enables, IBA; IEA
